Organism: Homo sapiens
Source: DSigDB
Evidence: ChEMBL activity

Targets (1):
- ALDH1A1 (aldehyde dehydrogenase 1 family member A1): Potency 1000.0 nM

Compound: LY2183240
